ataxia
Homo sapiens, Harmonizome dataset GeneRIF Biological Term Annotations

Set type: biological term
Association: gene-biological term associations from literature-supported statements describing functions of genes
Measurement: association by literature curation

Genes (177):
ATXN8OS, TGM6, STUB1, PLEKHG4, ELOVL4, PLK1, VCP, FTMT, OPA1, PPARG, NEWENTRY, TNNT2, AFG3L2, TNNI3, TTPA, RPS6KA3, MYB, RNF216, E2F3, MVK, LYST, BRCA1, PICK1, SACS, RUBCN,
FGF14, TERT, ATP1A3, GRM1, TP53, TBP, NBN, SIL1, TTBK2, RAD50, ABHD12, KCNJ10, TAF1, SUMF1, WWOX, ATXN10, E2F1, VLDLR, GAD2, SRC, SLC1A3, H2AX, ATXN7, TRPC3, BCL6,
KCNA1, ASIC1, USP14, GJB1, NEDD4, RHNO1, PMM2, EIF2B2, FAS, PPP1CC, MT-ATP6, KCNA4, PDHB, BAK1, SNX14, KCTD7, CCDC6, FXN, EIF2B5, CWF19L1, IFNG, ATN1, PARP1, BORA, MIR214,
ZNF148, TMEM240, ITPR1, SQSTM1, CNTN4, SCN1A, COQ8A, CCDC88C, KCND3, APP, BIK, CHEK1, SAX1, NFE2L2, SORBS1, PSEN1, CD40LG, CACNA1A, TTC19, APTX, GAD1, UBR4, SPTBN2, ATXN1, TELO2,
MTOR, SRD5A3, MAPK14, PPARGC1A, BEAN1, ATM, EEF2, ITGAV, POLG, ABCB7, PEX10, PDYN, APOE, STAT3, BMI1, TGM3, GBA1, MARS2, ATXN1L, APOB, ATXN8, HTT, CHEK2, CDKN1A, DBF4,
SYT14, RNF170, SYNE1, HSPA4, DNMT1, TDP1, PRKDC, TYR, CDKN2A, H3-4, ZNF592, GBA2, IFNB1, FLVCR1, OTUD4, HFE, FMR1, TWNK, CYP7B1, CA8, GRID2, APLP2, ISG15, HIF1A, PIP5K1B,
VAMP1, HGF, ATXN3, AKT1, PLAT, NOP56, DNAJC19, TSFM, PPP2R2B, BAX, CACNA2D2, SPG7, MRE11, ATR, AGTR1, ATXN2, ATP2B3, ANO10, UPF1, SETX, BRCA2, TERC, KCNC3, PRKCG, APOH,
SLC2A1, EIF2B4
